Goblet cell, Colon epithelium
Homo sapiens, CellMarker 2.0

Cell Ontology: CL:0000160
Papers: A Proximal-to-Distal Survey of Healthy Adult Human Small Intestine and Colon Epithelium by Single-Cell Transcriptomics. Cellular and molecular gastroenterology and hepatology 2022 (PMID 35176508)
Tissue: Colon epithelium
Condition: normal

Marker genes (1):
- MUC2 (mucin 2, oligomeric mucus/gel-forming): experiment (PMID 35176508)
